Organism: Homo sapiens
Source: HGNC gene groups

Members (3):
- PCMT1 (protein-L-isoaspartate (D-aspartate) O-methyltransferase)
- PCMTD1 (protein-L-isoaspartate (D-aspartate) O-methyltransferase domain containing 1)
- PCMTD2 (protein-L-isoaspartate (D-aspartate) O-methyltransferase domain containing 2)

Gene group: Isoaspartate methyltransferases
Identifier: HGNC group 3412
Parent terms: subgroup of Protein methyltransferases
